Organism: Homo sapiens
Source: miEAA, GO Annotations indirect mature

microRNAs (431):
hsa-let-7a-3p, hsa-let-7a-5p, hsa-let-7b-3p, hsa-let-7b-5p, hsa-let-7e-5p, hsa-let-7f-1-3p, hsa-let-7f-2-3p, hsa-miR-1-3p, hsa-miR-1-5p, hsa-miR-101-3p, hsa-miR-106a-5p, hsa-miR-106b-5p, hsa-miR-10a-5p, hsa-miR-1185-1-3p, hsa-miR-1185-2-3p, hsa-miR-1225-3p, hsa-miR-1228-5p, hsa-miR-1233-3p, hsa-miR-1236-3p, hsa-miR-124-3p, hsa-miR-1247-3p, hsa-miR-1252-5p, hsa-miR-1255a, hsa-miR-1255b-5p, hsa-miR-1265,
hsa-miR-127-5p, hsa-miR-1270, hsa-miR-1271-5p, hsa-miR-1273h-5p, hsa-miR-1278, hsa-miR-128-3p, hsa-miR-1294, hsa-miR-1297, hsa-miR-1304-3p, hsa-miR-1305, hsa-miR-1322, hsa-miR-1324, hsa-miR-1343-3p, hsa-miR-141-3p, hsa-miR-142-3p, hsa-miR-143-3p, hsa-miR-145-5p, hsa-miR-1468-3p, hsa-miR-149-3p, hsa-miR-155-5p, hsa-miR-16-5p, hsa-miR-17-5p, hsa-miR-181d-5p, hsa-miR-182-5p, hsa-miR-1827,
hsa-miR-183-5p, hsa-miR-185-5p, hsa-miR-18b-5p, hsa-miR-1908-5p, hsa-miR-1910-3p, hsa-miR-192-3p, hsa-miR-192-5p, hsa-miR-193b-5p, hsa-miR-197-3p, hsa-miR-1976, hsa-miR-199a-5p, hsa-miR-19a-3p, hsa-miR-19b-1-5p, hsa-miR-19b-3p, hsa-miR-200a-3p, hsa-miR-200b-3p, hsa-miR-200c-3p, hsa-miR-200c-5p, hsa-miR-202-3p, hsa-miR-203b-3p, hsa-miR-204-3p, hsa-miR-205-3p, hsa-miR-2052, hsa-miR-2053, hsa-miR-208a-3p,
hsa-miR-208b-3p, hsa-miR-20a-3p, hsa-miR-20a-5p, hsa-miR-20b-5p, hsa-miR-21-5p, hsa-miR-2113, hsa-miR-215-5p, hsa-miR-218-5p, hsa-miR-219b-3p, hsa-miR-221-3p, hsa-miR-222-3p, hsa-miR-223-3p, hsa-miR-224-3p, hsa-miR-2276-3p, hsa-miR-2276-5p, hsa-miR-2392, hsa-miR-25-3p, hsa-miR-2682-3p, hsa-miR-2682-5p, hsa-miR-26a-5p, hsa-miR-26b-5p, hsa-miR-27b-3p, hsa-miR-296-3p, hsa-miR-296-5p, hsa-miR-29a-3p,
hsa-miR-29b-3p, hsa-miR-29c-3p, hsa-miR-300, hsa-miR-302a-5p, hsa-miR-302c-3p, hsa-miR-302f, hsa-miR-3065-5p, hsa-miR-30a-5p, hsa-miR-30b-3p, hsa-miR-30c-5p, hsa-miR-30e-5p, hsa-miR-3116, hsa-miR-3117-5p, hsa-miR-3123, hsa-miR-3125, hsa-miR-3145-5p, hsa-miR-3148, hsa-miR-3149, hsa-miR-3155a, hsa-miR-3155b, hsa-miR-3170, hsa-miR-3176, hsa-miR-3190-5p, hsa-miR-3192-3p, hsa-miR-32-5p,
hsa-miR-330-3p, hsa-miR-335-3p, hsa-miR-335-5p, hsa-miR-339-5p, hsa-miR-33a-3p, hsa-miR-340-5p, hsa-miR-34a-5p, hsa-miR-34b-5p, hsa-miR-3529-3p, hsa-miR-3606-5p, hsa-miR-3609, hsa-miR-3612, hsa-miR-3613-3p, hsa-miR-3614-5p, hsa-miR-3617-3p, hsa-miR-3617-5p, hsa-miR-362-5p, hsa-miR-3620-3p, hsa-miR-3622a-3p, hsa-miR-3622b-3p, hsa-miR-363-3p, hsa-miR-3658, hsa-miR-3662, hsa-miR-3663-5p, hsa-miR-367-3p,
hsa-miR-3672, hsa-miR-3681-5p, hsa-miR-3682-5p, hsa-miR-3689a-3p, hsa-miR-3689b-3p, hsa-miR-3689c, hsa-miR-3690, hsa-miR-3692-3p, hsa-miR-3714, hsa-miR-375-3p, hsa-miR-376a-3p, hsa-miR-376b-3p, hsa-miR-376c-3p, hsa-miR-377-5p, hsa-miR-378a-5p, hsa-miR-381-3p, hsa-miR-3916, hsa-miR-3919, hsa-miR-3922-3p, hsa-miR-3926, hsa-miR-3929, hsa-miR-3978, hsa-miR-409-3p, hsa-miR-410-3p, hsa-miR-411-5p,
hsa-miR-425-5p, hsa-miR-4266, hsa-miR-4269, hsa-miR-4272, hsa-miR-4282, hsa-miR-429, hsa-miR-4291, hsa-miR-4306, hsa-miR-4307, hsa-miR-4310, hsa-miR-432-5p, hsa-miR-4325, hsa-miR-4433a-3p, hsa-miR-4433b-3p, hsa-miR-4438, hsa-miR-4453, hsa-miR-4465, hsa-miR-4469, hsa-miR-4470, hsa-miR-4473, hsa-miR-4478, hsa-miR-4486, hsa-miR-449c-5p, hsa-miR-4504, hsa-miR-4511,
hsa-miR-4514, hsa-miR-4517, hsa-miR-4531, hsa-miR-4537, hsa-miR-4538, hsa-miR-455-3p, hsa-miR-4635, hsa-miR-4638-3p, hsa-miR-4644, hsa-miR-4646-5p, hsa-miR-4649-3p, hsa-miR-4649-5p, hsa-miR-4662a-5p, hsa-miR-4666a-3p, hsa-miR-4671-3p, hsa-miR-4676-5p, hsa-miR-4680-5p, hsa-miR-4683, hsa-miR-4692, hsa-miR-4694-3p, hsa-miR-4695-3p, hsa-miR-4697-3p, hsa-miR-4704-3p, hsa-miR-4710, hsa-miR-4711-3p,
hsa-miR-4716-5p, hsa-miR-4720-3p, hsa-miR-4722-3p, hsa-miR-4722-5p, hsa-miR-4728-5p, hsa-miR-4729, hsa-miR-4735-5p, hsa-miR-4740-3p, hsa-miR-4742-5p, hsa-miR-4747-5p, hsa-miR-4755-3p, hsa-miR-4757-5p, hsa-miR-4762-3p, hsa-miR-4768-3p, hsa-miR-4772-3p, hsa-miR-4775, hsa-miR-4776-3p, hsa-miR-4777-3p, hsa-miR-4786-5p, hsa-miR-4787-5p, hsa-miR-4789-5p, hsa-miR-4793-3p, hsa-miR-4793-5p, hsa-miR-4794, hsa-miR-4797-5p,
hsa-miR-4804-3p, hsa-miR-483-3p, hsa-miR-484, hsa-miR-485-5p, hsa-miR-495-3p, hsa-miR-496, hsa-miR-499a-5p, hsa-miR-5000-5p, hsa-miR-500a-3p, hsa-miR-500b-5p, hsa-miR-5010-3p, hsa-miR-502-5p, hsa-miR-504-5p, hsa-miR-505-3p, hsa-miR-508-5p, hsa-miR-5089-5p, hsa-miR-512-3p, hsa-miR-5192, hsa-miR-5196-3p, hsa-miR-5196-5p, hsa-miR-519d-3p, hsa-miR-520f-3p, hsa-miR-522-3p, hsa-miR-526b-3p, hsa-miR-526b-5p,
hsa-miR-541-3p, hsa-miR-542-3p, hsa-miR-544b, hsa-miR-545-3p, hsa-miR-548ah-5p, hsa-miR-548aj-5p, hsa-miR-548at-5p, hsa-miR-548au-3p, hsa-miR-548aw, hsa-miR-548f-5p, hsa-miR-548g-5p, hsa-miR-548s, hsa-miR-548x-5p, hsa-miR-550a-3p, hsa-miR-552-5p, hsa-miR-556-5p, hsa-miR-5580-3p, hsa-miR-5583-3p, hsa-miR-561-3p, hsa-miR-5680, hsa-miR-5682, hsa-miR-5688, hsa-miR-5696, hsa-miR-571, hsa-miR-572,
hsa-miR-575, hsa-miR-579-3p, hsa-miR-590-3p, hsa-miR-605-3p, hsa-miR-605-5p, hsa-miR-6073, hsa-miR-6074, hsa-miR-6086, hsa-miR-6089, hsa-miR-610, hsa-miR-6124, hsa-miR-6126, hsa-miR-6131, hsa-miR-6134, hsa-miR-615-3p, hsa-miR-617, hsa-miR-619-5p, hsa-miR-620, hsa-miR-641, hsa-miR-642a-5p, hsa-miR-648, hsa-miR-6499-3p, hsa-miR-650, hsa-miR-6500-3p, hsa-miR-6502-3p,
hsa-miR-6504-3p, hsa-miR-6505-5p, hsa-miR-6506-5p, hsa-miR-6508-5p, hsa-miR-651-3p, hsa-miR-6511a-5p, hsa-miR-6512-3p, hsa-miR-6516-5p, hsa-miR-654-5p, hsa-miR-655-5p, hsa-miR-656-3p, hsa-miR-661, hsa-miR-663a, hsa-miR-664a-5p, hsa-miR-664b-3p, hsa-miR-665, hsa-miR-668-3p, hsa-miR-6715b-5p, hsa-miR-6720-5p, hsa-miR-6727-3p, hsa-miR-6728-3p, hsa-miR-6729-5p, hsa-miR-6735-3p, hsa-miR-6736-3p, hsa-miR-6740-5p,
hsa-miR-6742-3p, hsa-miR-6744-3p, hsa-miR-6746-5p, hsa-miR-6747-3p, hsa-miR-6758-3p, hsa-miR-6765-3p, hsa-miR-6768-5p, hsa-miR-6771-3p, hsa-miR-6771-5p, hsa-miR-6778-3p, hsa-miR-6779-5p, hsa-miR-6780a-5p, hsa-miR-6781-3p, hsa-miR-6783-3p, hsa-miR-6785-5p, hsa-miR-6787-3p, hsa-miR-6787-5p, hsa-miR-6799-5p, hsa-miR-6804-3p, hsa-miR-6807-5p, hsa-miR-6808-3p, hsa-miR-6808-5p, hsa-miR-6817-3p, hsa-miR-6840-3p, hsa-miR-6849-3p,
hsa-miR-6849-5p, hsa-miR-6852-5p, hsa-miR-6855-5p, hsa-miR-6858-3p, hsa-miR-6859-5p, hsa-miR-6864-3p, hsa-miR-6864-5p, hsa-miR-6865-3p, hsa-miR-6871-3p, hsa-miR-6872-3p, hsa-miR-6873-3p, hsa-miR-6878-3p, hsa-miR-6879-3p, hsa-miR-6883-5p, hsa-miR-6884-5p, hsa-miR-6888-5p, hsa-miR-6890-3p, hsa-miR-6890-5p, hsa-miR-6892-3p, hsa-miR-6893-5p, hsa-miR-7-5p, hsa-miR-7106-5p, hsa-miR-7110-3p, hsa-miR-7150, hsa-miR-7151-3p,
hsa-miR-7157-5p, hsa-miR-7158-3p, hsa-miR-7160-5p, hsa-miR-7162-3p, hsa-miR-744-3p, hsa-miR-758-3p, hsa-miR-766-3p, hsa-miR-767-5p, hsa-miR-769-5p, hsa-miR-7703, hsa-miR-7843-3p, hsa-miR-7850-5p, hsa-miR-7854-3p, hsa-miR-7855-5p, hsa-miR-8055, hsa-miR-8066, hsa-miR-8067, hsa-miR-875-5p, hsa-miR-877-3p, hsa-miR-889-3p, hsa-miR-92a-3p, hsa-miR-92b-3p, hsa-miR-93-5p, hsa-miR-935, hsa-miR-939-3p,
hsa-miR-940, hsa-miR-944, hsa-miR-95-5p, hsa-miR-96-5p, hsa-miR-98-3p, hsa-miR-98-5p

microRNA set: proteolysis involved in protein catabolic process (GO:0051603)
